Disease: Noonan syndrome 2
Species: Rattus norvegicus
Database: Rat Genome Database disease ontology annotations
Description: A Noonan syndrome characterized by hypertrophic obstructive cardiomyopathy and that has material basis in homozygous or compound heterozygous mutation in the LZTR1 gene on chromosome 22q11.
Identifier: DOID:0060580
Synonyms: NS2
Parent terms: is a autosomal recessive disease; is a Noonan syndrome
Evidence codes: ISO sequence orthology

Genes annotated directly (1):
- Lztr1 (leucine zipper like post translational regulator 1): ISO from CTD; ISO from OMIM; ISO from ClinVar PMID:16199547
